# respiratory chain complex IV

Organism: Danio rerio
Source: Gene Ontology annotations
Aspect: cellular component
Evidence codes: IBA biological aspect of ancestor; IEA electronic annotation; IMP mutant phenotype; ISS sequence or structural similarity

A part of the respiratory chain, containing the 13 polypeptide subunits of cytochrome c oxidase, including cytochrome a and cytochrome a3. Catalyzes the oxidation of reduced cytochrome c by dioxygen (O2).

Genes annotated directly (4):
- mt-co1 (cytochrome c oxidase I, mitochondrial): part of, IEA; ISS; IBA
- cox7a1 (cytochrome c oxidase subunit 7A1): part of, IMP PMID:38701784; IEA
- coxfa4b (cytochrome c oxidase associated subunit FA4 b): part of, ISS; IBA
- mt-co3 (cytochrome c oxidase III, mitochondrial): part of, ISS

Genes annotated directly: part of, IEA; IBA (5):
cox4i1l cox5ab cox8a cox8b si:dkey-85n7.8

Genes annotated directly: part of, IEA (5):
cox5bb, cox6c, cox7a2b, cox7a2l, si:ch211-226l4.6

Identifier: GO:0045277
Synonyms: cytochrome c oxidase complex
Parent terms: is a cytochrome complex; is a respiratory chain complex; is a transmembrane transporter complex; is a oxidoreductase complex
